quercetin 2,3-dioxygenase activity
Xenopus tropicalis, Gene Ontology annotations

Catalysis of the reaction: H+ + O2 + quercetin = 2-(3,4-dihydroxybenzoyloxy)-4,6-dihydroxybenzoate + CO.

Identifier: GO:0008127
Parent terms: is a oxidoreductase activity, acting on single donors with incorporation of molecular oxygen, incorporation of two atoms of oxygen
Aspect: molecular function
Evidence codes: IBA biological aspect of ancestor; IEA electronic annotation

Genes annotated directly (1):
- pir (pirin): enables, IEA; IBA
